# Oligomenorrhea

Organism: Homo sapiens
Source: Human Phenotype Ontology gene annotations

Infrequent menses (less than 6 per year or more than 35 days between cycles).

Genes with this phenotype in their diseases (44):
- MEIOB (meiosis specific with OB-fold): premature ovarian failure 23 (OMIM:620686, 3/4)
- FOXL2 (forkhead box L2): Blepharophimosis-ptosis-epicanthus inversus syndrome plus (ORPHA:572333, occasional)
- PPARG (peroxisome proliferator activated receptor gamma): PPARG-related familial partial lipodystrophy (ORPHA:79083, occasional); PPARG-related familial partial lipodystrophy (OMIM:604367, 1/2)
- MSH5 (mutS homolog 5): premature ovarian failure 13 (OMIM:617442, 2/2)
- LIPE (lipase E, hormone sensitive type): LIPE-related familial partial lipodystrophy (ORPHA:435660, very frequent)
- SYCP2L (synaptonemal complex protein 2 like): premature ovarian failure 24 (OMIM:620840, 1/2)
- PHKA2 (phosphorylase kinase regulatory subunit alpha 2): Glycogen storage disease due to liver phosphorylase kinase deficiency (ORPHA:264580, occasional)
- TPR (translocated promoter region, nuclear basket protein): intellectual developmental disorder, autosomal recessive 79 (OMIM:620393, 1/2)
- MAGEL2 (MAGE family member L2): Prader-Willi syndrome (OMIM:176270, frequent)
- H6PD (hexose-6-phosphate dehydrogenase/glucose 1-dehydrogenase): cortisone reductase deficiency 1 (OMIM:604931, 1/3)
- HERC2 (HECT and RLD domain containing E3 ubiquitin protein ligase 2): Prader-Willi syndrome (OMIM:176270, frequent)
- FSHB (follicle stimulating hormone subunit beta): Isolated follicle stimulating hormone deficiency (ORPHA:52901, frequent)
- AKT2 (AKT serine/threonine kinase 2): AKT2-related familial partial lipodystrophy (ORPHA:79085, frequent)
- LHB (luteinizing hormone subunit beta): hypogonadotropic hypogonadism 23 with or without anosmia (OMIM:228300)
- PWRN1 (Prader-Willi region non-protein coding RNA 1): Prader-Willi syndrome (OMIM:176270, frequent)
- GPR101 (G protein-coupled receptor 101): Acromegaly (ORPHA:963, occasional)
- GNAS (GNAS complex locus): Pseudohypoparathyroidism type 1A (ORPHA:79443, occasional); Pseudohypoparathyroidism type 1C (ORPHA:79444, occasional)
- ERCC6 (ERCC excision repair 6, chromatin remodeling factor): premature ovarian failure 11 (OMIM:616946)
- FANCM (FA complementation group M): primary ovarian insufficiency 15 (OMIM:618096, 1/2)
- USP48 (ubiquitin specific peptidase 48): Cushing disease (ORPHA:96253, occasional)
- AIP (AHR interacting HSP90 co-chaperone): Acromegaly (ORPHA:963, occasional); ACTH-secreting pituitary adenoma (OMIM:219090)
- RNF216 (ring finger protein 216): cerebellar ataxia-hypogonadism syndrome (OMIM:212840, 2/4)
- PHKB (phosphorylase kinase regulatory subunit beta): Glycogen storage disease due to liver and muscle phosphorylase kinase deficiency (ORPHA:79240, occasional)
- CIDEC (cell death inducing DFFA like effector c): CIDEC-related familial partial lipodystrophy (ORPHA:435651, very frequent)
- NR3C1 (nuclear receptor subfamily 3 group C member 1): Cushing disease (ORPHA:96253, occasional); Generalized glucocorticoid resistance syndrome (ORPHA:786, frequent)
- NPAP1 (nuclear pore associated protein 1): Prader-Willi syndrome (OMIM:176270, frequent)
- CDH23 (cadherin related 23): Cushing disease (ORPHA:96253, occasional)
- SNHG14 (small nucleolar RNA host gene 14): Prader-Willi syndrome (OMIM:176270, frequent)
- MKRN3 (makorin ring finger protein 3): Prader-Willi syndrome (OMIM:176270, frequent)
- GALT (galactose-1-phosphate uridylyltransferase): Classic galactosemia (ORPHA:79239, frequent)
- SNORD115-1 (small nucleolar RNA, C/D box 115-1): Prader-Willi syndrome (OMIM:176270, frequent)
- MKRN3-AS1 (MKRN3 antisense RNA 1): Prader-Willi syndrome (OMIM:176270, frequent)
- PLIN1 (perilipin 1): PLIN1-related familial partial lipodystrophy (OMIM:613877, 1/3); PLIN1-related familial partial lipodystrophy (ORPHA:280356, frequent)
- PWAR1 (Prader Willi/Angelman region RNA 1): Prader-Willi syndrome (OMIM:176270, frequent)
- ATRX (ATRX chromatin remodeler): Cushing disease (ORPHA:96253, occasional)
- USP8 (ubiquitin specific peptidase 8): Cushing disease (ORPHA:96253, occasional); ACTH-secreting pituitary adenoma (OMIM:219090)
- SNORD116-1 (small nucleolar RNA, C/D box 116-1): Prader-Willi syndrome (OMIM:176270, frequent)
- BRAF (B-Raf proto-oncogene, serine/threonine kinase): Cushing disease (ORPHA:96253, occasional)
- TP53 (tumor protein p53): Cushing disease (ORPHA:96253, occasional)
- PRLR (prolactin receptor): Familial hyperprolactinemia (ORPHA:397685, very frequent); familial hyperprolactinemia (OMIM:615555, 2/3)
- CISD2 (CDGSH iron sulfur domain 2): Wolfram syndrome 2 (OMIM:604928)
- PHKG2 (phosphorylase kinase catalytic subunit gamma 2): Glycogen storage disease due to liver phosphorylase kinase deficiency (ORPHA:264580, occasional)
- STUB1 (STIP1 homology and U-box containing protein 1): Autosomal recessive cerebellar ataxia due to STUB1 deficiency (ORPHA:412057, very rare)
- LARS2 (leucyl-tRNA synthetase 2, mitochondrial): Perrault syndrome 4 (OMIM:615300, 2/10)

Identifier: HP:0000876
Synonyms: Light or infrequent menstrual periods
Parent terms: is a Abnormality of the menstrual cycle
